# extrahepatic cholestasis

Organism: Homo sapiens
Source: Harmonizome dataset DISEASES Text-mining Gene-Disease Association Evidence Scores
Set type: disease
Association: gene-disease associations from automated text-mining of biomedical literature
Measurement: association by text-mining

Genes (77):
- ALPG (alkaline phosphatase, germ cell)
- ALPP (alkaline phosphatase, placental)
- ALPL (alkaline phosphatase, biomineralization associated)
- GGT1 (gamma-glutamyltransferase 1)
- SLC22A8 (solute carrier family 22 member 8)
- SLCO1A2 (solute carrier organic anion transporter family member 1A2)
- ABCB4 (ATP binding cassette subfamily B member 4)
- SLC10A1 (solute carrier family 10 member 1)
- SCTR (secretin receptor)
- DHRS9 (dehydrogenase/reductase 9)
- GOT1 (glutamic-oxaloacetic transaminase 1)
- SLCO1C1 (solute carrier organic anion transporter family member 1C1)
- GGT2P (gamma-glutamyltransferase 2, pseudogene)
- GOT2 (glutamic-oxaloacetic transaminase 2)
- SLCO4A1 (solute carrier organic anion transporter family member 4A1)
- NT5E (5'-nucleotidase ecto)
- COX17 (cytochrome c oxidase copper chaperone COX17)
- SLC22A6 (solute carrier family 22 member 6)
- SLCO1B1 (solute carrier organic anion transporter family member 1B1)
- SLC6A20 (solute carrier family 6 member 20)
- ABCC3 (ATP binding cassette subfamily C member 3)
- PPFIBP2 (PPFIB scaffold protein 2)
- XYLT2 (xylosyltransferase 2)
- API5 (apoptosis inhibitor 5)
- MAN1A1 (mannosidase alpha class 1A member 1)
- SLC10A2 (solute carrier family 10 member 2)
- LHX2 (LIM homeobox 2)
- NISCH (nischarin)
- SLC51A (solute carrier family 51 member A)
- AQP9 (aquaporin 9)
- MT1A (metallothionein 1A)
- LCAT (lecithin-cholesterol acyltransferase)
- AQP8 (aquaporin 8)
- CYP7A1 (cytochrome P450 family 7 subfamily A member 1)
- OCLN (occludin)
- ABCC2 (ATP binding cassette subfamily C member 2)
- BBS2 (Bardet-Biedl syndrome 2)
- ATOX1 (antioxidant 1 copper chaperone)
- ALB (albumin)
- GPI (glucose-6-phosphate isomerase)
- F2 (coagulation factor II, thrombin)
- TJP2 (tight junction protein 2)
- GSR (glutathione-disulfide reductase)
- NR1H4 (nuclear receptor subfamily 1 group H member 4)
- CLDN7 (claudin 7)
- SLC22A1 (solute carrier family 22 member 1)
- LIFR (LIF receptor subunit alpha)
- TJP1 (tight junction protein 1)
- PAOX (polyamine oxidase)
- F7 (coagulation factor VII)
- NR0B2 (nuclear receptor subfamily 0 group B member 2)
- CLEC3B (C-type lectin domain family 3 member B)
- ID4 (inhibitor of DNA binding 4)
- TNFRSF12A (TNF receptor superfamily member 12A)
- BTD (biotinidase)
- MKI67 (marker of proliferation Ki-67)
- NTS (neurotensin)
- PTAFR (platelet activating factor receptor)
- GSS (glutathione synthetase)
- AGL (amylo-alpha-1,6-glucosidase and 4-alpha-glucanotransferase)
- TFAM (transcription factor A, mitochondrial)
- ABCC4 (ATP binding cassette subfamily C member 4 (PEL blood group))
- CA3 (carbonic anhydrase 3)
- SORD (sorbitol dehydrogenase)
- GRP (gastrin releasing peptide)
- PRSS21 (serine protease 21)
- MFN2 (mitofusin 2)
- CLDN4 (claudin 4)
- BCHE (butyrylcholinesterase)
- SOD2 (superoxide dismutase 2)
- FGF19 (fibroblast growth factor 19)
- UGT1A10 (UDP glucuronosyltransferase family 1 member A10)
- PCNA (proliferating cell nuclear antigen)
- UGT1A8 (UDP glucuronosyltransferase family 1 member A8)
- UGT1A5 (UDP glucuronosyltransferase family 1 member A5)
- UGT1A4 (UDP glucuronosyltransferase family 1 member A4)
- CELA1 (chymotrypsin like elastase 1)
